isoprenoid biosynthetic process
Rattus norvegicus, Gene Ontology annotations

The chemical reactions and pathways resulting in the formation of an isoprenoid compound, isoprene (2-methylbuta-1,3-diene) or compounds containing or derived from linked isoprene (3-methyl-2-butenylene) residues.

Identifier: GO:0008299
Synonyms: isoprenoid anabolism; isoprenoid biosynthesis; isoprenoid formation; isoprenoid synthesis
Parent terms: is a isoprenoid metabolic process; is a lipid biosynthetic process
Child terms with annotated genes: isopentenyl diphosphate biosynthetic process (11); polyprenol biosynthetic process (1); terpenoid biosynthetic process (26)
Aspect: biological process
Evidence codes: IBA biological aspect of ancestor; IDA direct assay; IEA electronic annotation; ISO sequence orthology

Genes annotated directly (5):
- Pdss2 (decaprenyl diphosphate synthase subunit 2): involved in, IEA; IBA; ISO
- Hmgcr (3-hydroxy-3-methylglutaryl-CoA reductase): involved in, IEA; IBA
- Pdss1 (decaprenyl diphosphate synthase subunit 1): involved in, IEA; IBA; ISO
- Ggps1 (geranylgeranyl diphosphate synthase 1): involved in, IEA; IBA
- Mvk (mevalonate kinase): involved in, IDA PMID:7904598; IEA; ISO

Genes annotated directly: involved in, IEA (12):
Idi2l2 LOC134482779 LOC134482866 Idi2l3 Hmgcs1 LOC102551575 Coq2 LOC102550988 Crppa LOC120097764 Fdps Hmgcs2

Genes annotated directly: involved in, IEA; ISO (8):
Idi1, Idi2, Idi2-ps1, LOC134482631, LOC134482634, LOC134482635, LOC134484812, Mvd

Further genes annotated to more specific terms (20):
- Acat2 (acetyl-CoA acetyltransferase 2)
- Aldh1a1 (aldehyde dehydrogenase 1 family, member A1)
- Aldh1a2 (aldehyde dehydrogenase 1 family, member A2)
- Aldh1a3 (aldehyde dehydrogenase 1 family, member A3)
- Aldh1a7 (aldehyde dehydrogenase family 1, subfamily A7)
- Aldh8a1 (aldehyde dehydrogenase 8 family, member A1)
- Aox1 (aldehyde oxidase 1)
- Cyp1a1 (cytochrome P450, family 1, subfamily a, polypeptide 1)
- Dhdds (dehydrodolichyl diphosphate synthase subunit)
- Dhrs3 (dehydrogenase/reductase 3)
- Dhrs9 (dehydrogenase/reductase 9)
- Dpm1 (dolichyl-phosphate mannosyltransferase subunit 1, catalytic)
- Dpm2 (dolichyl-phosphate mannosyltransferase subunit 2, regulatory)
- Dpm3 (dolichyl-phosphate mannosyltransferase subunit 3, regulatory)
- Lss (lanosterol synthase)
- Pmvk (phosphomevalonate kinase)
- Rbp1 (retinol binding protein 1)
- Rdh10 (retinol dehydrogenase 10)
- Rpe65 (retinoid isomerohydrolase RPE65)
- Spatc1l (spermatogenesis and centriole associated 1-like)
